PFOCR Pathway Figure Associations 2023
Organism: Homo sapiens
Source: Harmonizome

## PMC3203674__F1
Coronin 2A-dependent LXR transrepression pathway in macrophages (Pathway Figure Optical Character Recognition, )
Genes: HDAC3, JUN, SENP3, TLR2, TLR4

## PMC3221387__F1
Impact of miR-215 on cell proliferation, cell cycle, chemoresistance, and EMT (Pathway Figure Optical Character Recognition, )
Genes: CDC7, DHFR, DTL, MCM3, ZEB2

## PMC3165799__F1
Schematic diagram of the ER stress response (Pathway Figure Optical Character Recognition, )
Genes: ATF4, ATF6, RHEB, TSC1, TSC2

## PMC3068560__F4
Proteome of sickle cell disease: insights from exploratory proteomic profiling (Pathway Figure Optical Character Recognition, )
Genes: PLG, RAB8B, TCP1

## PMC3014256__F3
A-Kinase Anchoring Proteins: Getting to the heart of the matter (Pathway Figure Optical Character Recognition, )
Genes: HDAC5, NFATC3, SIAH2

## PMC2423615__F4
A Regulatory Role for NBS1 in Strand-Specific Mutagenesis during Somatic Hypermutation (Pathway Figure Optical Character Recognition, )
Genes: CAT, MSH2, REV1, UNG

## PMC3024260__F1
Computational and Experimental Study of the Regulatory Mechanisms of the Complement System (Pathway Figure Optical Character Recognition, )
Genes: C2, C4A, C4B, CRP, MASP2, PC

## PMC2869518__F3
Proximal signaling events in the TCR-coupled signaling pathway (Pathway Figure Optical Character Recognition, )
Genes: CD4, CDC42, GRB2, LAT, LCK

## PMC2803240__F8
Model of VA metabolism in neonatal rat lung (Pathway Figure Optical Character Recognition, )
Genes: CYP26B1, LRAT, STRA6

## PMC1828075__F2
Diagram showing several factors involved in lens development (Pathway Figure Optical Character Recognition, )
Genes: BMP4, BMP7, FOXE3, PROX1, SIX3

## PMC2217489__F4
F igure 4 (Pathway Figure Optical Character Recognition, )
Genes: MTOR, PTEN, RHEB

## PMC1236692__F3
Caspase signaling and its modulation (Pathway Figure Optical Character Recognition, )
Genes: BID, DIABLO, GAS2, XIAP

## PMC3135646__F1
P53 pathway in development, cancer, and reprogramming (Pathway Figure Optical Character Recognition, )
Genes: ATM, ATR, BAX, BMI1, MDM2, MYC

## PMC137067__F1
The Hedgehog signaling pathway (Pathway Figure Optical Character Recognition, )
Genes: DHH, IHH, SHH

## PMC1142215__F2
Models for the action of the Nck/Dock signaling pathways in R-cell growth cones (Pathway Figure Optical Character Recognition, )
Genes: MSN, SRA1, TRIO

## PMC2881280__F1
Schematic representation of the proposed enzymatic steps in the FAC -elicited JA biosynthesis pathway regulated by SIPK, WIPK and NPR1 (Pathway Figure Optical Character Recognition, )
Genes: GLA, LOX, NPR1

## PMC208733__F1
Regulation of the Foxa and Foxo transcription factors through PI3-kinase signaling (Pathway Figure Optical Character Recognition, )
Genes: FOXA2, FOXA3, FOXO4, PGC

## PMC2820199__F4
Curcumin's targets intracellular components implicated in cell proliferation signaling pathway in prostate cancer cells (Pathway Figure Optical Character Recognition, )
Genes: CDK2, EGFR, MTOR

## PMC3065471__F3
Discovery of Molecular Mechanisms of Traditional Chinese Medicinal Formula Si-Wu-Tang Using Gene Expression Microarray and Connectivity Map (Pathway Figure Optical Character Recognition, )
Genes: CAT, FTL, MAF, OGT, UBB

## PMC3053348__F7
The Danger Signal S100B Integrates Pathogen- and Danger-Sensing Pathways to Restrain Inflammation (Pathway Figure Optical Character Recognition, )
Genes: MYD88, S100B, TLR2, TLR3, TLR9

## PMC1899380__F1
Late steps in corrin ring biosynthesis in serovar Typhimurium (Pathway Figure Optical Character Recognition, )
Genes: ADA, ADO, APP, AR, NDP

## PMC3096731__F1
Eph receptor and mTOR pathway crosstalk: implications for cancer (Pathway Figure Optical Character Recognition, )
Genes: MTOR, PTEN, RHEB, TSC1, TSC2

## PMC3133356__F7
Model showing the role for Bmi1 in the DNA damage response pathway (Pathway Figure Optical Character Recognition, )
Genes: ATM, ATR, BMI1, BRCA1, RNF8, SSB

## PMC3127159__F2
TPO signaling pathway (Pathway Figure Optical Character Recognition, )
Genes: BCL2, JAK2, TPO

## PMC1483167__F1
Liver X receptor opens a new gateway to StAR and to steroid hormones (Pathway Figure Optical Character Recognition, )
Genes: ABCA1, CYP11A1, FAS, LDLR

## PMC3023470__F9
Schematic illustration of the sphingolipid metabolic pathway in CHO cells expressing SPHK1/2 and hSPNS2 (Pathway Figure Optical Character Recognition, )
Genes: SPHK1, SPHK2, SPNS2

## PMC2776023__F6
Metabolic network model (Pathway Figure Optical Character Recognition, )
Genes: MAL, TK1, TK2, TYR

## PMC2447903__F8
TWEAK killing (Pathway Figure Optical Character Recognition, )
Genes: FADD, TRADD, TRAF2, TRAF3

## PMC2880413__F2
Networks for (A) Biological network (B) Network MDL approach (C) PMDL approach The performance on the algorithms is performed on a biological data set (Pathway Figure Optical Character Recognition, )
Genes: CDC20, CDC27, CHD1, SMC3

## PMC2839261__F1
Effector pathways stimulated by Beta-ARs (Pathway Figure Optical Character Recognition, )
Genes: AR, EGFR, MAPK10, MAPK6, MAPK7, ST18

